negative regulation of circadian rhythm
Homo sapiens, Harmonizome dataset GO Biological Process Annotations 2023

Any process that stops, prevents, or reduces the frequency, rate or extent of a circadian rhythm behavior. (Gene Ontology, GO_0042754)

Link: http://amigo.geneontology.org/amigo/term/GO_0042754
Set type: biological process
Association: gene-biological process associations from curated gene annotations
Measurement: association by literature curation

Genes (8):
SFPQ PER2 CRY2 PASD1 SIN3A CIPC CRY1 PIWIL2
